# Fetal macrosomia

Organism: Homo sapiens
Source: Enrichr library Rare Diseases GeneRIF ARCHS4 Predictions
Set type: genes associated with a disease
Resource: https://www.ncbi.nlm.nih.gov/gene/about-generif

Genes (200):
A1CF, A2M, ACACB, ACO1, ACOX2, ACSL1, ACSM5, ACSS3, ADAMTS2, ADH1B, ADH6, ADIPOQ, AGPAT2, AGT, AHSG, ALB, ALDH2, ALDH4A1, AMBP, ANG, ANGPTL2, ANGPTL8, ANO6, AOC3, APOA2,
APOA5, APOB, APOC4-APOC2, APOH, AQP7, ARHGEF10L, ASGR1, ASGR2, ATRN, BMP1, BOK, BPIFB2, C14orf180, C1R, C1S, C2, C2orf72, C3, C4A, C5, CD151, CD248, CDC42BPB, CEBPA, CFB,
CFI, CHRDL1, CIDEC, CLMP, COBLL1, COL18A1, COL27A1, COL4A2, CPB2, CRIM1, CTIF, CYB5R3, DDR2, DEPP1, DGAT2, DPT, DUSP9, ECM2, EFEMP2, EHD2, EPAS1, EPHX1, F10, F11, F2,
F5, F7, FBLN2, FGA, FGB, FGG, FGL1, FKBP10, FKBP9, FN1, FNDC3B, FP325317.1, FSTL1, FTCD, FZD4, G0S2, G6PC1, GJB1, GPAM, GPC3, GPD1, GPIHBP1, GPT2, GSN, H6PD,
HDLBP, HGD, HGFAC, HNMT, HPN, HPR, HTRA1, ITIH2, ITIH3, KANK1, LAMA4, LAMB1, LAMB2, LAMC1, LIPE, LPL, LRP1, LRP5, LSS, MAT1A, MCAM, MLXIPL, MST1, MST1P2, MXRA7,
MXRA8, MYO1C, NDST1, NFE2L1, NID1, NOMO1, NOMO2, NUCB1, OAF, ORM2, OSMR, PAH, PALMD, PARVA, PC, PCOLCE2, PDGFRB, PHLDB1, PLIN1, PLIN4, PLOD1, PLOD2, PNPLA2, POR, PPP1R1A,
PROC, PRODH2, PTPRM, PXDC1, RBP4, RETSAT, RP11-903H12.5, RRBP1, SAA1, SASH1, SEC16B, SEC23A, SELENOP, SEMA3G, SEMA4G, SERPINA1, SERPINA11, SERPINA5, SERPINA7, SERPIND1, SERPINF1, SERPINF2, SERPING1, SH3D19, SH3PXD2A,
SIK2, SLC12A4, SLC13A5, SLC38A3, SLC39A14, SMLR1, SNX33, SORBS1, SPTBN1, STBD1, SURF4, SVEP1, TF, TGFBR2, TGFBR3, TIMP2, TJP2, TMBIM1, TMEM37, TNS1, TNS2, TNS3, TRARG1, UGT2B10, VTN
